Organism: Danio rerio
Source: ZFIN single-gene phenotypes, by affected structure or process
Aspect: zebrafish anatomy

Genes whose perturbation gives this phenotype (4):
- acvrl1 (activin A receptor like type 1): (increased amount) acvrl1<ft09e/ft09e> ZDB-PUB-150515-10
- cygb1 (cytoglobin 1): (decreased amount) cygb1<sud20/sud20> (RW) ZDB-PUB-201229-21
- itgb1b (integrin subunit beta 1b): (absent) itgb1b<mi371/mi371>; y1Tg ZDB-PUB-180829-4
- vegfaa (vascular endothelial growth factor Aa): (absent) vegfaa<zf1090/zf1090>; s843Tg ZDB-PUB-171019-22

Phenotype: metencephalic artery
These arteries branch dorsally from both sides of the posterior communicating artery looping up to join with the opposite MtA as well as with both middle cerebral veins at the dorsal midline of the head.
Identifier: ZFA:0005084
Synonyms: metencephalic arteries
Parent terms: is a artery
